Disease: Seizures, Cortical Blindness, and Microcephaly Syndrome
Species: Rattus norvegicus
Database: Rat Genome Database disease ontology annotations
Description: A severe autosomal recessive neurodevelopmental disorder characterized by microcephaly, early-onset seizures, severely delayed psychomotor development, and cortical blindness. (OMIM)
Identifier: DOID:9005489
Synonyms: PROGRESSIVE MICROCEPHALY-SEIZURES-CORTICAL BLINDNESS-DEVELOPMENTAL DELAY SYNDROME; SCBMS; seizures, cortical blindness, microcephaly syndrome
Parent terms: is a microcephaly; is a cortical blindness; is a epilepsy; is a syndrome
Evidence codes: ISO sequence orthology

Genes annotated directly (1):
- Diaph1 (diaphanous-related formin 1): ISO from OMIM; ISO from ClinVar PMID:16199547
